microRNA set: AGUCCCA
Species: Homo sapiens
Database: miEAA, miRBase Seed family mature

microRNAs (1):
hsa-miR-5588-3p
